chondrocyte differentiation involved in endochondral bone morphogenesis (GO:0003413)
Homo sapiens, miEAA, GO Annotations indirect mature

microRNAs (36):
hsa-miR-101-5p, hsa-miR-515-5p, hsa-miR-548o-3p, hsa-miR-105-5p, hsa-miR-506-3p, hsa-miR-329-3p, hsa-miR-6805-3p, hsa-miR-199a-5p, hsa-miR-362-3p, hsa-miR-5196-3p, hsa-miR-519e-5p, hsa-miR-1323, hsa-miR-3910, hsa-miR-8485, hsa-miR-138-5p, hsa-miR-338-5p, hsa-miR-136-5p, hsa-miR-145-5p, hsa-miR-124-3p, hsa-miR-5691, hsa-miR-140-5p, hsa-miR-101-3p, hsa-miR-495-3p, hsa-miR-335-5p, hsa-miR-4793-5p,
hsa-miR-6792-3p, hsa-miR-4691-5p, hsa-miR-206, hsa-miR-3714, hsa-let-7b-5p, hsa-miR-3194-3p, hsa-miR-592, hsa-miR-524-5p, hsa-miR-6884-3p, hsa-miR-1-3p, hsa-miR-1247-5p
